Organism: Mus musculus
Source: miEAA, GO Annotations indirect mature

microRNAs (18):
- mmu-miR-124-3p
- mmu-miR-1306-5p
- mmu-miR-324-3p
- mmu-miR-425-5p
- mmu-let-7b-5p
- mmu-miR-9-5p
- mmu-miR-26a-5p
- mmu-miR-7b-5p
- mmu-miR-758-3p
- mmu-miR-1199-5p
- mmu-miR-17-5p
- mmu-miR-467b-5p
- mmu-miR-340-5p
- mmu-miR-136-5p
- mmu-miR-181a-5p
- mmu-miR-15a-5p
- mmu-miR-19b-3p
- mmu-miR-301b-3p

microRNA set: potassium:proton antiporter activity (GO:0015386)
